MP:0000934 abnormal telencephalon development
Mus musculus, Enrichr library MGI Mammalian Phenotype 2017

Set type: genes associated with a phenotype

Genes (47):
Med1 Zic5 Nr2e1 Aph1a Smarca1 Tdg Adgra2 Ascl1 Pgap1 Pax6 Gsx2 Casp9 Pard3 Ttl Top2b Otx1 Ptch1 Lhx8 Ptpn6 Braf Gli3 Mlst8 Dab1 Hesx1 Fbxo45
Neurog2 Ambra1 Csnk2a1 Hhex Pafah1b1 Ssbp3 Mapk8ip3 Sec23a Vax1 Fezf2 Hand1 Rere Elp1 Ndel1 Kat2a Synpo Ctnnbip1 Emg1 Chd7 Zic2 Kat6b Arx
